familial cold autoinflammatory syndrome 4
Xenopus laevis, Alliance of Genome Resources disease annotations

A familial cold autoinflammatory syndrome that is characterized by episodic high fevers, urticaria-like rash, and arthralgias starting at 2-3 months of age and often induced by cold-exposure that has material basis in autosomal dominant inheritance of heterozygous mutation in the NLRC4 gene on chromosome 2p22.

Identifier: DOID:0090065
Synonyms: FCAS4
Parent terms: is a autosomal dominant disease; is a familial cold autoinflammatory syndrome
Evidence codes: IEA electronic annotation

Associated genes (1):
- nlrc4.L (NLR family, CARD domain containing 4 L homeolog): implicated via orthology, IEA based on NLRC4 (Hsa)
